Pseudovaginal Perineoscrotal Hypospadias
Homo sapiens, DisGeNET, all sources

UMLS: C0268297
Class: Disease or Syndrome

Score 0.3 or more (1):
SRD5A2

Score below 0.1, mostly text-mined (7):
- AR (androgen receptor)
- HSD17B3 (hydroxysteroid 17-beta dehydrogenase 3)
- GART (phosphoribosylglycinamide formyltransferase, phosphoribosylglycinamide synthetase, phosphoribosylaminoimidazole synthetase)
- GHR (growth hormone receptor)
- PRPH2 (peripherin 2)
- SHBG (sex hormone binding globulin)
- PAICS (phosphoribosylaminoimidazole carboxylase and phosphoribosylaminoimidazolesuccinocarboxamide synthase)
